# ZNF555 (zinc finger protein 555)

Organism: Homo sapiens
Source: ChEA3 tissue library, innate immunity
Content: genes co-expressed with the factor in samples of this tissue

Co-expressed genes (300):
LRIG2, RP3-449O17.1, ZNF554, ZNF483, ZNF766, RAB3IP, ZNF439, KBTBD12, S100PBP, ZNF611, PRDM5, ZNF429, CTD-2554C21.2, ZRANB3, ZNF490, ZNF568, ABHD18, ICE2, DELEC1, ZNF785, TUT4, C5orf63, ZNF814, AK9, ZNF252P,
SHPRH, PROM2, STAG3L5P, AMN1, VPS13B, C2orf81, ZNF440, C4BPB, MCPH1, TMC7, LRRTM4, ZNF253, MDM4, ZFP82, ASAH2B, ORC2, RYR3, PTPN4, TIGD1, ZNF519, TAMM41, EFHC1, TMEM105, ZNF486, OCLN,
SLC2A11, CAPS2, PTCHD1, TTC21B, ZNF570, MBD5, CTD-2026D20.3, ZNF549, ZNF114, ZNF471, PDE11A, RDH16, ZNF347, GNB5, METTL6, ZNF493, TVP23C, EFCAB6, MPHOSPH9, ZNF329, PATJ, ZNF37BP, SMIM14, AGXT, AK7,
CCL28, ANKRD36C, DDX25, ZNF826P, FBXO27, ZNF419, CCDC91, MIGA1, CCNB1IP1, ZNF793, ZNF626, ZNF619, SLC38A1, EFCAB3, DDX50, ANGEL2, ZNF320, RP11-551L14.4, NOS1, ZNF780A, DENND2C, PTPN3, UNC80, NHLRC2, EML6,
PHC3, PUS7L, STPG1, GALR1, CA5B, SLC14A1, ABCA13, ZNF280D, CYP1A2, MYCBPAP, CYP27C1, GSTCD, ARL17B, ADGRD2, NALCN, WHAMMP2, ZNF669, EXOSC6, NUGGC, PDE6A, PAAF1, ZNF665, TBCK, FRYL, BBX,
MS4A10, ABRAXAS1, SENP7, FAM227A, POLB, PLPP2, NT5DC3, NSUN6, SCAI, AGO3, AP006285.1, AP006285.2, ZNF154, RP11-111M22.2, ELN, TCEANC2, DGKB, ARB2A, FSD2, SEPTIN7P2, ANKRD44, SLC35D4, CFAP20DC, RIMKLA, CROCCP3,
GPALPP1, GABPB2, ZFP30, KCTD19, B3GALNT2, RNFT2, NUP43, TMEM68, DNAH7, AC016712.1, SPDYE21, EYS, UNGP1, SMU1, SIGLEC8, A2ML1, BTBD17, RP11-313J2.1, CCDC148, BRWD1, MMS22L, CYB5R5, PLA2G12A, RPAIN, CYP3A43,
SGSM1, GTF2IRD2, MTRFR, ZNF8, NXPE3, ZNF675, DTWD1, FKBP14, RP11-124L9.2, LCLAT1, POLN, ZNF135, GTF2H2, ANKRD36BP2, POFUT3, AACS, CEP112, BDP1, CCDC171, PCDH11X, CSPG4P12, ASPA, ZNF677, XKR5, DLEU1,
ZNF716, PEX11A, GREB1, MYO9A, ZNF738, C12orf60, STARD9, YWHAQP5, TRPV3, RP11-458D21.5, SLC34A2, FAM161A, DISP2, ACSBG1, TMC5, INPP5B, GADL1, GULP1, NAPSA, RP11-1023L17.1, MEIOC, LRRC74B, ACTR3C, TPD52L1, PPIL6,
SUZ12P1, RANBP17, CCDC186, RP11-646I6.3, OFD1, TERF1, PCDHGA8, ZFP14, OLA1P3, NGLY1, PPP5D1P, CCDC90B, RBFOX3, TCEANC, PRKG2, C1QTNF6, CDKL3, LRRC37A2, SPIRE2, NIPAL3, MANSC1, GPR83, SLC22A25, CBFA2T2, DPY19L1P1,
NCMAP, BTNL9, ZNF321P, BCL7A, ZNF891, CNGB1, CHRNB4, RINL, RP11-226E21.4, CIMIP5, ZNF660, TUNAR, TBC1D32, GOLGA2P5, NBPF20, MSH3, ALG9, ZNF273, MOBP, METTL14, LHFPL5, TERB1, CPLANE1, ZBTB8B, DCDC1,
TTC17, EXOC6, MACROD2, ZBTB37, ZNF383, KIF6, TAS2R31, C6orf141, LYRM7, DBT, SLC30A2, FBXO36, BAZ2B, ZNF829, AGPAT5, DPPA4, CDH7, BTBD7P1, RP11-231P20.2, LNPEP, TSPAN10, LINC03042, BCLAF3, BCL11A, CCDC180
